Sleep regulation
Homo sapiens, Harmonizome dataset WikiPathways Pathways 2024

Link: https://www.wikipathways.org/pathways/WP3591.html
Set type: pathway
Association: protein-pathway associations from curated pathways
Measurement: association by literature curation

Genes (38):
ADA, ADORA1, ADORA2A, AHCY, BTBD9, CACNA1I, CHRNB2, CRH, CST3, DLAT, DRD1, DRD2, DRD3, FOS, GHRH, GHRL, GRIN2A, HCRTR1, HCRTR2, HTR2A, IL18, IL6, MRGPRX2, MTNR1B, NLGN1,
NPAS2, NPS, NPY2R, OXT, OXTR, PER3, PTGDR, PTGDS, SLC29A1, STAR, TH, UTS2, UTS2R
